Low Back Pain
Homo sapiens, Enrichr library DisGeNET

Set type: genes associated with a disease
Resource: https://www.disgenet.org

Genes (17):
- BDNF (brain derived neurotrophic factor)
- CASP1 (caspase 1)
- COMT (catechol-O-methyltransferase)
- HTRA1 (HtrA serine peptidase 1)
- IL1A (interleukin 1 alpha)
- IL1B (interleukin 1 beta)
- MMP1 (matrix metallopeptidase 1)
- NGF (nerve growth factor)
- NLRP3 (NLR family pyrin domain containing 3)
- PLAT (plasminogen activator, tissue type)
- RTN1 (reticulon 1)
- RTN4 (reticulon 4)
- SPARC (secreted protein acidic and cysteine rich)
- SPAST (spastin)
- SPECC1 (sperm antigen with calponin homology and coiled-coil domains 1)
- TBX6 (T-box transcription factor 6)
- ZFYVE9 (zinc finger FYVE-type containing 9)
